negative regulation of interleukin-18 production
Sus scrofa, Gene Ontology annotations

Any process that stops, prevents, or reduces the frequency, rate, or extent of interleukin-18 production.

Identifier: GO:0032701
Synonyms: down regulation of interleukin-18 production; down-regulation of interleukin-18 production; downregulation of interleukin-18 production; negative regulation of IL-18 production
Parent terms: is a negative regulation of cytokine production; is a regulation of interleukin-18 production
Regulates: negatively regulates interleukin-18 production
Aspect: biological process
Evidence codes: IEA electronic annotation

Genes annotated directly (1):
- CD84 (CD84 molecule): involved in, IEA
